Gene list: PMC6789757 F5
Species: Homo sapiens
Database: Enrichr library PFOCR Pathways 2023
Study: PMC6789757
Set type: genes read from a pathway figure of a published paper
Resource: https://pfocr.wikipathways.org/

Genes (13):
MARS1, CD14, FAS, SRF, DAO, MAX, NLK, MPI, REN, FLNA, REN1, TRAF2, TRADD
